Chromosome 8, trisomy
Homo sapiens, Enrichr library DisGeNET

Set type: genes associated with a disease
Resource: https://www.disgenet.org

Genes (69):
- RUNX1 (RUNX family transcription factor 1)
- ABL1 (ABL proto-oncogene 1, non-receptor tyrosine kinase)
- CD40 (CD40 molecule)
- TERT (telomerase reverse transcriptase)
- CCR7 (C-C motif chemokine receptor 7)
- CD22 (CD22 molecule)
- GSTT1 (glutathione S-transferase theta 1)
- PRAM1 (PML-RARA regulated adaptor molecule 1)
- U2AF1 (U2 small nuclear RNA auxiliary factor 1)
- IL10 (interleukin 10)
- GSR (glutathione-disulfide reductase)
- ERBB2 (erb-b2 receptor tyrosine kinase 2)
- DLEU2 (deleted in lymphocytic leukemia 2)
- TMEM185A (transmembrane protein 185A)
- SF3B1 (splicing factor 3b subunit 1)
- CD1B (CD1b molecule)
- YWHAE (tyrosine 3-monooxygenase/tryptophan 5-monooxygenase activation protein epsilon)
- CFC1 (cryptic, EGF-CFC family member 1)
- FAS (Fas cell surface death receptor)
- PAFAH1B1 (platelet activating factor acetylhydrolase 1b regulatory subunit 1)
- CRYZ (crystallin zeta)
- CD99 (CD99 molecule (Xg blood group))
- PML (PML nuclear body scaffold)
- CASP3 (caspase 3)
- KMT2A (lysine methyltransferase 2A)
- THY1 (Thy-1 cell surface antigen)
- KIT (KIT proto-oncogene, receptor tyrosine kinase)
- CD38 (CD38 molecule)
- TET2 (tet methylcytosine dioxygenase 2)
- ASXL1 (ASXL transcriptional regulator 1)
- FLT3 (fms related receptor tyrosine kinase 3)
- PTPRC (protein tyrosine phosphatase receptor type C)
- CD34 (CD34 molecule)
- IDH2 (isocitrate dehydrogenase (NADP(+)) 2)
- EWSR1 (EWS RNA binding protein 1)
- MIR486-1 (microRNA 486-1)
- CSF3 (colony stimulating factor 3)
- CDK6 (cyclin dependent kinase 6)
- WT1 (WT1 transcription factor)
- MECOM (MDS1 and EVI1 complex locus)
- BCR (BCR activator of RhoGEF and GTPase)
- CD19 (CD19 molecule)
- RARA (retinoic acid receptor alpha)
- CCND1 (cyclin D1)
- PBX1 (PBX homeobox 1)
- IDH1 (isocitrate dehydrogenase (NADP(+)) 1)
- CD1C (CD1c molecule)
- NCAM1 (neural cell adhesion molecule 1)
- ANPEP (alanyl aminopeptidase, membrane)
- JAK2 (Janus kinase 2)
- MOS (MOS proto-oncogene, serine/threonine kinase)
- ADA (adenosine deaminase)
- ETV6 (ETS variant transcription factor 6)
- MS4A1 (membrane spanning 4-domains A1)
- KRT20 (keratin 20)
- PVT1 (Pvt1 oncogene)
- LBR (lamin B receptor)
- NQO1 (NAD(P)H quinone dehydrogenase 1)
- MYC (MYC proto-oncogene, bHLH transcription factor)
- PLAG1 (PLAG1 zinc finger)
- TNF (tumor necrosis factor)
- CD14 (CD14 molecule)
- PDGFRA (platelet derived growth factor receptor alpha)
- CD33 (CD33 molecule)
- GYPA (glycophorin A (MNS blood group))
- NRAS (NRAS proto-oncogene, GTPase)
- PDGFRB (platelet derived growth factor receptor beta)
- CD1A (CD1a molecule)
- DERL1 (derlin 1)
